Organism: Homo sapiens
Source: SynGO

Annotated genes (1):
- CNR1 (cannabinoid receptor 1): PMID 22388959 (intacttissue, patchclamp, generic, knockout)

Synaptic term: regulation of ATP metabolic process in the presynapse
GO term: SYNGO:presyn_regulationATPmetabolic
